Organism: Homo sapiens
Source: Harmonizome dataset CTD Gene-Chemical Interactions
Set type: chemical
Association: gene-chemical associations by manual literature curation
Measurement: association by literature curation

Genes (7):
AREG GRP MAPK1 MAPK3 MAPK8 MMP2 TGFA

Set: marimastat
A tricarboxylic acid triamide that has formula C15H29N3O5. (Chemical Entities of Biological Interest Ontology, CHEBI_50662)
Link: http://ctdbase.org/detail.go?type=chem&acc=C100342
